Organism: Danio rerio
Source: Gene Ontology annotations
Aspect: molecular function
Evidence codes: IBA biological aspect of ancestor; IEA electronic annotation; ISS sequence or structural similarity

Genes annotated directly (5):
- acot9.2 (acyl-CoA thioesterase 9, tandem duplicate 2): enables, IEA
- acot13 (acyl-CoA thioesterase 13): enables, IEA
- acot7 (acyl-CoA thioesterase 7): enables, IEA
- acot9.1 (acyl-CoA thioesterase 9, tandem duplicate 1): enables, IBA; IEA
- abcd1 (ATP binding cassette subfamily D member 1): enables, ISS

Genes annotated directly: enables, IBA (5):
- acot17 (acyl-CoA thioesterase 17)
- acot21 (acyl-CoA thioesterase 21)
- acot20 (acyl-CoA thioesterase 20)
- acot18 (acyl-CoA thioesterase 18)
- acot22 (acyl-CoA thioesterase 22)

Further genes annotated to more specific terms (4):
acot11a, acot11b, desi2, hibch

GO term: fatty acyl-CoA hydrolase activity
Catalysis of the reaction: a fatty acyl-CoA + H2O = a fatty acid + CoA + H+.
Identifier: GO:0047617
Synonyms: acyl-CoA thioesterase activity; acyl-CoA thiolesterase activity
Parent terms: is a acyl-CoA hydrolase activity
Child terms with annotated genes: long-chain fatty acyl-CoA hydrolase activity (5); very long-chain fatty acyl-CoA hydrolase activity (1); short-chain fatty acyl-CoA hydrolase activity (1)
